Organism: Homo sapiens
Source: ChEA3 tissue library, urinary
Content: genes co-expressed with the factor in samples of this tissue

Co-expressed genes (300):
KIAA0825, HLA-DPB2, CFL1P1, MAPK6P3, FAM86B3P, HLA-L, TMC3, ZNF808, SETMAR, RP11-139E19.2, RP11-157K17.5, LIMD1, BRWD1, ADGB, GAPDHP42, PFN1P2, PPP1R2B, ZNF141, ZNF611, MRPS6P2, PPP1R2P2, AL354822.1, H2AZP3, BTF3P12, RUNX1,
ZNF816, USP3, RPS9P1, ZNF525, KSR2, LASP1NB, FDPSP7, ZNF571, PCBP2P1, DIP2C-AS1, ZNF600, SPDYE5, ANKRD20A5P, LONP2, PTPRVP, TULP4, TTC34, ZNF28, ATOSA, ERLEC1P1, RP11-484L7.2, POLR1HASP, RP11-323I15.3, ZNF442, ZNF564,
ZNF321P, SNRPGP4, AP000563.2, RPL3P6, TAOK1, NDE1P2, KRT18P31, MRAP, BMS1P17, BTF3L4P1, LINC00431, IFNAR2, CDK4P1, CTD-2542C24.2, AC006116.20, USP31, RP11-252A24.2, MLYCD, RP11-438N5.2, RP5-1021I20.4, C2CD2, MTERF1, TEKT4, RP11-1023L17.1, PPP1R2P10,
MTND5P1, H2AZP1, ZNF846, IQANK1, AC002429.5, ANKRD34C, H2AZP4, RPL3P1, ZNF586, RP11-252I14.2, TIAM1, TET2, BX072566.1, AIRE, ACTR3C, MTCYBP21, TPTE, PODNL1, MTND6P21, KIF28P, DPRXP5, SLC25A15P5, RP11-63A23.2, ERVW-1, TIGD1,
TUBA3C, RP11-705C15.2, TMEM97P1, HMGN1P36, ZNF299P, RP11-718M20.5, AP001425.14, SNRPGP13, EIF4A1P8, SLC6A6P1, AC004022.8, USF1P1, GANC, AC097374.2, BTF3P6, TCP10L2, VDAC2P1, RPS5P3, RNF6P1, RPS20P1, MYL6P1, RPL34P3, ZNF468, MRPL51P2, KRTAP6-3,
SNTN, AF121897.4, RPL23AP82, NCSTNP1, RNGTTP1, ZNF493, HMGN1P2, RP11-2H8.3, KRTAP6-1, KRTAP20-4, KRTAP19-8, RPL18AP2, METTL21AP1, TANC2, DIP2A, FBXW11P1, RIMKLBP1, ZNF699, TIMM9P2, ZNF487, HEMK2, ESR2, RPL12P9, KRTAP25-1, FDX1P2,
KRTAP24-1, IGFL4, KRTAP20-1, PSMD4P1, MX2, RPL37P4, AC019181.3, TUBAP1, KRTAP20-3, TPM3P9, RP11-391L3.5, ZNF440, RP11-255H23.2, MCTP2, FAM3B, RCAN3, TSPEAR, NBPF1, RP11-382J24.2, KRTAP19-6, APOL4, TMC7, UBQLN3, EXOSC3P1, ZNF813,
ZNF160, NUTM2B, RPS5P2, ATP5MFP1, KRTAP22-2, TAF1, BNIP3P37, RXYLT1, AAK1, TTC6, GAPDHP14, THUMPD1P1, IPO5P1, TCP10L, CTD-2311M21.2, KRTAP20-2, PRM1, LLPHP2, RPS26P4, IQCF1, VDAC1P8, TTC3, ZNF667, KRTAP13-6P, RPL23P2,
AF165138.7, ZNF552, ZNF702P, BP-21201H5.1, FBXL13, SOD1P3, NPAS2, EMP2, ZNF528, ADAD2, RP11-504P24.3, RIMKLBP2, RP11-305O4.2, TCP10L3, RP11-453N18.1, IRAG2, DYRK1A, RP11-99A14.1, RP11-507K12.1, ZNF154, SMG1P1, UMODL1, ARAP2, BP-2171C21.2, RPL23AP64,
DNMT3L, KRTAP21-3, AP000244.11, STX6, POTEB3, RBPMSLP, CXADR, TNP1, H2BC1, RP11-454L9.2, TMEM63A, B4GALNT2, LINC00680, CLEC19A, DEFB123, CACNB2, SPDYE1, ITPRIPL2, TPTEP1, UHRF2P1, REL, AP000304.12, KRTAP13-1, BOD1L2, DTWD1,
ZNF44, SNX18P3, KCNE2, LCOR, SGPL1, RPL18P10, ZNF675, CETN1, ENTPD3, CTD-2331H12.8, CTB-20D2.1, COL19A1, SIDT1, AP000275.64, RP11-235E17.2, HSD17B2, KRTAP7-1, ACSF3, ZNF518A, FRY, INSL6, LHFPL5, ZNF140, RFTN1P1, ZNF717,
ANKRD20A1, TAB3, SMG1, RPL23AP2, CBR3, KRTAP27-1, CTD-2331H12.5, ACOT11, TBC1D2B, SPDYE3, GAPDHP61, GUCY2C, DOP1B, ZNF562, ZNF626, RP11-849H4.2, ZNF799, CICP14, RP3-449O17.1, TBC1D3B, RRN3P3, TRIM38, CCT8P1, WHAMMP3, CARINH

Transcription factor: ZNF701 (zinc finger protein 701)
